# Adenosis of Breast

Organism: Homo sapiens
Source: Enrichr library DisGeNET
Set type: genes associated with a disease
Resource: https://www.disgenet.org

Genes (19):
S100A1, ERG, UVRAG, ERBB3, NTRK1, MT-CO2, PGR, ERBB2, PTGS2, RPE65, TP53, INPP4B, TP63, MYC, FGFR2, TMPRSS2, BRCA1, S100B, CKAP4
